hereditary lymphedema ID
Danio rerio, Alliance of Genome Resources disease annotations

A hereditary lymphedema characterized by autosomal dominant inheritance that has material basis in mutation in the VEGFC gene on chromosome 4q34.

Identifier: DOID:0070209
Synonyms: LMPH1D; LYMPHATIC MALFORMATION 4
Parent terms: is a hereditary lymphedema; is a autosomal dominant disease
Evidence codes: IEA electronic annotation

Associated genes (1):
- vegfc (vascular endothelial growth factor c): implicated via orthology, IEA based on VEGFC (Hsa)
